Organism: Caenorhabditis elegans
Source: Alliance of Genome Resources disease annotations
Evidence codes: IEA electronic annotation

Associated genes (7):
- ceh-30 (Homeobox protein ceh-30): marker via orthology, IEA based on BARHL1 (Hsa)
- ceh-31 (Homeobox protein ceh-31): marker via orthology, IEA based on BARHL1 (Hsa)
- frm-4 (FERM domain-containing protein): implicated via orthology, IEA based on Frmd3 (Mmu)
- jmjd-3.2 (JmjC domain-containing protein): implicated via orthology, IEA based on KDM6A (Hsa)
- T07F12.4 (Protein kinase domain-containing protein): implicated via orthology, IEA based on ATG1 (Sce)
- unc-51 (Serine/threonine-protein kinase unc-51): implicated via orthology, IEA based on ATG1 (Sce)
- utx-1 (JmjC domain-containing protein): implicated via orthology, IEA based on KDM6A (Hsa)

Disease: triple-negative breast cancer
A breast cancer that is characterized by the absence of estrogen, progresterone and HER2 (EBBR2) receptors.
Identifier: DOID:0060081
Synonyms: HR-/HER2- breast cancer; HR-negative/HER2-negative breast cancer; human epidermal growth factor receptor 2 negative/hormone receptor negative breast cancer; TNBC; triple-negative breast cancer (TNBC / HR-/HER2-); triple-receptor negative breast cancer
Parent terms: is a HER2 negative breast cancer; is a hormone receptor-negative breast cancer
